Disease: cortisone reductase deficiency 1
Species: Xenopus laevis
Database: Alliance of Genome Resources disease annotations
Description: A cortisone reductase deficiency that is characterized by failure to regenerate cortisol via the enzyme 11-beta-hydroxysteroid dehydrogenase which requires NADPH regeneration by hexose-6-phosphate dehydrogenase, resulting in ACTH-mediated adrenal hyperandrogenism. It has material basis in autosomal recessive inheritance of homozygous or compound heterozygous mutation in the hexose-6-phosphate dehydrogenase gene (H6PD) on chromosome 1p36.
Identifier: DOID:0090141
Synonyms: CORTRD1; H6PD-related condition
Parent terms: is a autosomal recessive disease; is a cortisone reductase deficiency
Evidence codes: IEA electronic annotation

Associated genes (2):
- h6pd.L (hexose-6-phosphate dehydrogenase (glucose 1-dehydrogenase) L homeolog): implicated via orthology, IEA based on H6PD (Hsa)
- h6pd.S (hexose-6-phosphate dehydrogenase (glucose 1-dehydrogenase) S homeolog): implicated via orthology, IEA based on H6PD (Hsa)
